Organism: Homo sapiens
Source: Harmonizome dataset Pathway Commons Protein-Protein Interactions
Set type: interacting protein
Association: protein-protein associations from low-throughput or high-throughput protein-protein interaction data
Measurement: association by data aggregation

Genes (23):
SEC23B MUC3A MUC2 UBC MUC5AC MUC3B MUC15 MUCL1 MUC20 MUC12 MUC5B MUC6 SEC23A MUC7 MUC1 MUC21 MUC4 PTPRF MUC17 ELAVL1 MUC16 MUC13 MUC19

Gene list: GALNT1
polypeptide N-acetylgalactosaminyltransferase 1. This gene encodes a member of the UDP-N-acetyl-alpha-D-galactosamine:polypeptide N-acetylgalactosaminyltransferase (GalNAc-T) family of enzymes. GalNAc-Ts initiate mucin-type O-linked glycosylation in the Golgi apparatus by catalyzing the transfer of GalNAc to serine and threonine residues on target proteins. They are characterized by an N-terminal transmembrane domain, a stem region, a lumenal catalytic domain containing a GT1 motif and Gal/GalNAc transferase motif, and a C-terminal ricin/lectin-like domain. GalNAc-Ts have different, but overlapping, substrate specificities and patterns of expression. Transcript variants derived from this gene that utilize alternative polyA signals have been described in the literature. [provided by RefSeq, Jul 2008] (NCBI Entrez Gene Database, 2589)
Link: http://www.ncbi.nlm.nih.gov/gene/2589
